RSPH4A (Homo sapiens): relations recorded in curated interaction databases

RSPH4A interacts with C8A (BioGRID) [PMID 33961781]; RSPH1 (BioGRID) [PMID 33961781].
RSPH4A is in a complex with CFAP206 (IntAct) [PMID 14681455, 23993197, 25473808, 33852348, 34871179, 36417862]; CYB5D1 (IntAct) [PMID 14681455, 23993197, 25473808, 33852348, 34871179, 36417862]; DNAJB13 (IntAct) [PMID 14681455, 23993197, 25473808, 33852348, 34871179, 36417862]; DYDC1 (IntAct) [PMID 14681455, 23993197, 25473808, 33852348, 34871179, 36417862]; DYNLL2 (IntAct) [PMID 14681455, 23993197, 25473808, 33852348, 34871179, 36417862]; NME5 (IntAct) [PMID 14681455, 23993197, 25473808, 33852348, 34871179, 36417862]; ROPN1L (IntAct) [PMID 14681455, 23993197, 25473808, 33852348, 34871179, 36417862]; RSPH1 (IntAct) [PMID 14681455, 23993197, 25473808, 33852348, 34871179, 36417862]; RSPH14 (IntAct) [PMID 14681455, 23993197, 25473808, 33852348, 34871179, 36417862]; RSPH3 (IntAct) [PMID 14681455, 23993197, 25473808, 33852348, 34871179, 36417862]; RSPH9 (IntAct) [PMID 14681455, 23993197, 25473808, 33852348, 34871179, 36417862].